Organism: Homo sapiens
Source: DoRothEA, low-confidence levels D and E
Confidence scale: A (highest, curated) to E (lowest, predicted from motifs or co-expression)

Confidence E, positive mode of regulation (453):
AAR2, ABCD1, ABRAXAS2, ABT1, ACOT2, ACTRT3, ADH5, ADI1, ADO, AIMP2, AIRIM, AKT1S1, ALG1, ALKBH4, AMFR, ANKRD37, ANKRD40, AP3S2, AP5S1, APC2, APLP2, ARHGAP35, ARL2BP, ARRDC3, ASB13,
ASB8, ASCC1, ASTE1, ATG9A, ATMIN, ATP6V0D1, ATP6V1C2, ATRN, ATXN1L, ATXN7L3B, B3GALT6, BAZ1B, BBS12, BCL9, BHLHE40, BLOC1S3, BLOC1S4, BRAP, BRD3OS, BRF2, BRPF1, BUD13, C22orf23, C3AR1, C6orf47,
C6orf89, C9orf78, CANT1, CBLL1, CCDC127, CCDC71, CCDC87, CCNY, CD14, CD163, CDC42EP4, CENPB, CENPBD1P, CERS2, CGRRF1, CHAMP1, CHD8, CHST14, CLEC2B, CLP1, CLPTM1, CNOT11, COA7, COG8, COMMD5,
CPPED1, CPSF3, CSTF1, CSTF2T, CTNNBL1, CTR9, CUL1, CYP20A1, CYREN, DAZAP2, DBR1, DCAF7, DCLRE1B, DDA1, DDX20, DDX24, DDX28, DDX54, DHDDS, DHX8, DIS3L, DNAJC14, DNAJC30, DNTTIP1, DOLK,
DPF2, E2F6, EAPP, EID2, ELAC1, ELP3, EMC4, EP300, EPHB4, ERCC4, ESS2, EXTL3, FADD, FAF1, FAF2, FAM168B, FAM222B, FAM32A, FAM50B, FASTKD3, FASTKD5, FBXL5, FBXO9, FBXW2, FECH,
FRAT1, FRG1, FTSJ3, FUT4, GANAB, GCC1, GDE1, GEMIN6, GIMAP6, GIMAP7, GOSR1, GPATCH3, GPCPD1, GPN1, GPN2, GPR34, GSPT2, GSR, GTF2E1, GTF3C4, GUK1, HERC2, HIF1AN, HMGN4, HNRNPA0,
HNRNPUL1, HOMEZ, HPS6, HYLS1, ICE1, IFT22, IFT54, IFT70A, IFT70B, IK, INTS14, INTS5, IP6K1, IPO13, IPO9, IRF2BPL, JADE2, JAGN1, KANSL2, KAT5, KBTBD4, KCTD18, KDM3B, KEAP1, KIAA1143,
KIFBP, KLF10, KLHL10, KLHL11, KLHL26, KTI12, LARP7, LCMT2, LRR1, LRRC47, M6PR, MAD2L1BP, MAPKAP1, MARS2, MASP2, MED1, MED18, MED22, MED29, MEPCE, METTL13, METTL16, MFAP1, MGAT2, MIEF1,
MLYCD, MOCS3, MON1B, MPEG1, MRM2, MRPL10, MRPL36, MRPL49, MRPS11, MRPS17, MRPS23, MSANTD4, MSRB1, MTNAP1, MTOR, MUL1, MXD1, MYG1, NABP2, NAGLU, NAIF1, NCBP2AS2, NCOA4, NCOA5, NDN,
NFATC3, NFIC, NFYB, NGRN, NIF3L1, NRL, NSMCE3, NUBP1, NUDT16, PALB2, PARS2, PCDHGC3, PEX11B, PEX12, PHAX, PHETA2, PIGBOS1, PIGC, PIGS, PIGT, PIGW, PIK3R1, PINK1, PITPNA, PLPP6,
POFUT1, POLE3, POLR1B, POLR2C, POLR2D, POLR3C, POLR3H, POP4, PPM1G, PPP1R8, PRDM11, PRDM4, PRMT6, PSEN1, PSKH1, PSMD4, PSMF1, QNG1, RAVER1, RBBP4, RBM15B, RIOX1, RIPK1, RNASEH1, RNF123,
RNF139, RNF14, RNF220, RNF25, RNF26, RNF31, RNF40, RPL7L1, RPP14, RPS6KA2, RPUSD2, RRAGA, RTCB, RTL6, SAMHD1, SAYSD1, SCO1, SDAD1, SEC22C, SEPHS1, SEPHS2, SETD1A, SETD1B, SETMAR, SF3A1,
SF3A3, SF3B4, SIN3A, SLC17A5, SLC25A38, SLC35B4, SLC61A1, SLU7, SMC1A, SMCR8, SMG8, SMU1, SNAP29, SNAPC5, SNIP1, SNRNP200, SNX17, SON, SPATA2, SPRTN, SRR, SRRD, SRSF8, STARD7, SUMO3,
SUN2, SUPT16H, SUV39H1, TACO1, TADA2B, TAF6L, TBCC, TCIM, TECPR2, TERF2, TEX261, TFAM, TFIP11, TGFBRAP1, THAP11, THAP7, THUMPD1, THUMPD3, TIGD6, TIPE2, TIRAP, TM9SF1, TMEM109, TMEM115, TMEM127,
TMEM150C, TMEM186, TMEM192, TMEM203, TMEM248, TMT1A, TMX4, TOE1, TOR1A, TOR1B, TP53RK, TRIM21, TRIM32, TRIM8, TRMT10C, TRMT5, TSN, TSPAN3, TSPYL1, TSPYL5, TUSC1, TWNK, TYW2, UBIAD1, UBLCP1,
UBR7, UCK1, UFSP1, UMPS, UNC119B, UNC50, URB2, UROD, USP19, USP22, USP27X, USP5, UTP3, VAC14, VAPB, VEGFA, VIRMA, VMP1, VPS11, VPS18, VPS26C, VSIG4, WASHC5, WBP1L, WDR35,
WDR82, YJU2, YTHDF2, ZBED1, ZBED3, ZBTB24, ZBTB39, ZBTB42, ZBTB6, ZC3H10, ZC3H13, ZC3H4, ZC3HC1, ZCCHC3, ZDHHC24, ZDHHC4, ZFAT, ZHX3, ZIK1, ZKSCAN2, ZKSCAN4, ZMIZ1, ZNF174, ZNF2, ZNF200,
ZNF275, ZNF281, ZNF287, ZNF319, ZNF324, ZNF398, ZNF416, ZNF45, ZNF574, ZNF584, ZNF629, ZNF646, ZNF668, ZNF669, ZNF687, ZNF696, ZNF740, ZNF746, ZNF747, ZNF777, ZNF778, ZNF79, ZNF845, ZNHIT2, ZSCAN25,
ZSCAN29, ZSWIM1, ZSWIM3

Transcription factor: ZNF689 (zinc finger protein 689)
